# negative regulation of neurogenesis

Organism: Sus scrofa
Source: Gene Ontology annotations
Aspect: biological process
Evidence codes: IEA electronic annotation; ISS sequence or structural similarity

Any process that stops, prevents, or reduces the frequency, rate or extent of neurogenesis, the generation of cells within the nervous system.

Genes annotated directly (1):
- F1RTW1: involved in, ISS

Genes annotated directly: involved in, IEA (9):
ARHGEF2, CCL11, CTNNB1, IGDCC4, NOTCH1, PCM1, PRTG, WNT3A, WNT7A

Further genes annotated to more specific terms (26):
RAPGEF2, DPYSL5, RTN4, GORASP1, RTN4R, PTN, HES1, MT3, LRP4, CNTF, SOX11, CNTFR, ATOH1, MAP2, EPHA7, GDPD2, NR1D1, DIP2B, TMEM98, HES5, F2, TREM2, ULK1, SEMA3G, ULK2,
CDKL3

Identifier: GO:0050768
Synonyms: down regulation of neurogenesis; down-regulation of neurogenesis; downregulation of neurogenesis
Parent terms: is a negative regulation of cell development; is a regulation of neurogenesis; is a negative regulation of nervous system development
Regulates: negatively regulates neurogenesis
Child terms with annotated genes: negative regulation of neuroblast proliferation (1); negative regulation of gliogenesis (12); negative regulation of axonogenesis (11); negative regulation of dendrite morphogenesis (3)
